Relations of Homo sapiens EFNB1 in curated interaction databases, through Pathway Commons

EFNB1 interacts with AARS2 (BioGRID) [PMID 33961781]; ACAD10 (BioGRID) [PMID 33961781]; ACKR2 (BioGRID) [PMID 33961781]; ACVR2A (BioGRID) [PMID 33961781]; AFDN (BioGRID) [PMID 34079125]; AGBL5 (BioGRID) [PMID 33961781]; ANKRD46 (IntAct/BioGRID) [PMID 32296183]; ARF6 (BioGRID) [PMID 34079125, 35844135]; ARFGEF1 (BioGRID) [PMID 33961781]; ARL1 (BioGRID) [PMID 35844135]; ARL14 (BioGRID) [PMID 35844135]; ARL4C (BioGRID) [PMID 35844135]; ATP1B3 (IntAct/BioGRID) [PMID 26186194, 28514442, 33961781]; AXL (BioGRID) [PMID 33961781]; B3GAT1 (BioGRID) [PMID 34079125]; BRICD5 (BioGRID) [PMID 33961781]; C11orf52 (BioGRID) [PMID 34079125]; C16orf54 (IntAct/BioGRID) [PMID 28514442, 33961781]; CAND2 (BioGRID) [PMID 33961781]; CAPN10 (IntAct/BioGRID) [PMID 21988832]; CAV1 (BioGRID) [PMID 34079125]; CCDC8 (BioGRID) [PMID 24711643]; CCNY (BioGRID) [PMID 33961781]; CDC42 (BioGRID) [PMID 31871319]; CDH16 (BioGRID) [PMID 33961781].
EFNB1 interacts with CDHR5 (IntAct/BioGRID) [PMID 28514442, 33961781]; CEACAM21 (IntAct/BioGRID) [PMID 26186194, 28514442, 33961781]; CEP78 (BioGRID) [PMID 33961781]; CFTR (IntAct) [PMID 36012204]; CIP2A (BioGRID) [PMID 33961781]; CKAP5 (BioGRID) [PMID 33961781]; CLEC4A (BioGRID) [PMID 33961781]; CLUAP1 (BioGRID) [PMID 29615496]; COMMD2 (BioGRID) [PMID 33961781]; CTLA4 (BioGRID) [PMID 33961781]; CUL3 (IntAct/BioGRID) [PMID 21988832]; CXADR (BioGRID) [PMID 34079125]; CXCR4 (BioGRID) [PMID 33961781]; DAB2IP (BioGRID) [PMID 33961781]; DDR1 (BioGRID) [PMID 33961781]; DDX11 (BioGRID) [PMID 33961781]; DENND6A (BioGRID) [PMID 33961781]; DEPDC1 (BioGRID) [PMID 33961781]; DGKZ (BioGRID) [PMID 33961781]; DIP2A (BioGRID) [PMID 33961781]; DIRAS3 (BioGRID) [PMID 34079125]; DNAAF5 (BioGRID) [PMID 33961781]; DNAJC5 (IntAct/BioGRID) [PMID 29997244, 33957083]; DNM2 (BioGRID) [PMID 33961781]; DNM3 (BioGRID) [PMID 33961781].
EFNB1 interacts with DPP4 (BioGRID) [PMID 34709727]; DYM (BioGRID) [PMID 33961781]; EFNB2 (IntAct/BioGRID) [PMID 26186194, 28514442, 33961781]; EGFR (IntAct) [PMID 15657067]; EIF2B1 (BioGRID) [PMID 33961781]; EIF2B2 (BioGRID) [PMID 33961781]; EIF2B3 (BioGRID) [PMID 33961781]; EIF2B4 (BioGRID) [PMID 33961781]; EIF2B5 (BioGRID) [PMID 33961781]; EIF4G3 (BioGRID) [PMID 33961781]; EPB41L4A (BioGRID) [PMID 34079125]; EPHA2 (HPRD) [PMID 14988728]; EPHA3 (BioGRID) [PMID 9195962]; EPHA7 (IntAct/BioGRID) [PMID 35384245]; EPHB1 (BIND/HPRD) [PMID 8755474, 10669731]; EPHB2 (BIND/BioGRID/HPRD) [PMID 8755474, 8878483, 33961781]; EPHB3 (BioGRID) [PMID 33961781]; ERBB2 (IntAct/BioGRID) [PMID 22279592, 33961781]; ERGIC1 (IntAct/BioGRID) [PMID 26186194, 28514442, 33961781, 34079125]; EVA1B (BioGRID) [PMID 33961781]; EXOC5 (BioGRID) [PMID 33961781]; EXOC6 (BioGRID) [PMID 33961781]; EXOC6B (BioGRID) [PMID 33961781]; EXOC7 (BioGRID) [PMID 33961781]; EZR (BioGRID) [PMID 34079125].
EFNB1 interacts with FAM114A2 (BioGRID) [PMID 33961781]; FAM120A (BioGRID) [PMID 33961781]; FAM171A2 (BioGRID) [PMID 33961781]; FAM234A (BioGRID) [PMID 33961781]; FANCD2 (BioGRID) [PMID 33961781]; FHIP2A (BioGRID) [PMID 33961781]; FIBP (BioGRID) [PMID 33961781]; FIRRM (BioGRID) [PMID 33961781]; FLOT1 (BioGRID) [PMID 34079125]; GALNT12 (BioGRID) [PMID 33961781]; GHITM (BioGRID) [PMID 33961781]; GJA1 (BioGRID) [PMID 34079125]; GJD3 (BioGRID) [PMID 34079125]; GRIP1 (HPRD) [PMID 10197531]; GSDME (BioGRID) [PMID 33961781]; H2AP (BioGRID) [PMID 33961781]; HEATR1 (BioGRID) [PMID 33961781]; HEATR3 (BioGRID) [PMID 33961781]; HLA-DPA1 (IntAct/BioGRID) [PMID 26186194, 28514442, 33961781]; HLA-DQA1 (BioGRID) [PMID 26186194, 28514442, 33961781]; HOOK2 (BioGRID) [PMID 33961781]; HRAS (IntAct/BioGRID) [PMID 30194290, 30639242]; INTS4 (BioGRID) [PMID 33961781]; IPO11 (BioGRID) [PMID 33961781]; IPO4 (BioGRID) [PMID 33961781].
EFNB1 interacts with IPO7 (BioGRID) [PMID 33961781]; IPO8 (BioGRID) [PMID 33961781]; IPO9 (BioGRID) [PMID 33961781]; IQCB1 (BioGRID) [PMID 33961781]; IQGAP1 (BioGRID) [PMID 33961781]; JAK1 (BioGRID) [PMID 33961781]; KCNK3 (IntAct) [PMID 36012204]; KIF14 (BioGRID) [PMID 33961781]; KNTC1 (BioGRID) [PMID 33961781]; KRAS (IntAct/BioGRID) [PMID 30194290, 34079125]; KRBA1 (BioGRID) [PMID 33961781]; LAMP1 (BioGRID) [PMID 34079125]; LAMP2 (BioGRID) [PMID 34079125]; LAMP3 (BioGRID) [PMID 34079125]; LAMTOR1 (BioGRID) [PMID 34079125]; LIN7C (BioGRID) [PMID 33961781]; LMAN1 (BioGRID) [PMID 34079125]; LRRC52 (BioGRID) [PMID 33961781]; LYN (BioGRID) [PMID 34079125]; MAD2L2 (BioGRID) [PMID 33961781]; MAGEA8 (BioGRID) [PMID 33961781]; MAP3K21 (BioGRID) [PMID 33961781]; MAP7D2 (BioGRID) [PMID 33961781]; MARCKS (BioGRID) [PMID 34079125]; MIGA1 (BioGRID) [PMID 33961781].
EFNB1 interacts with MINK1 (BioGRID) [PMID 33961781]; MON2 (BioGRID) [PMID 33961781]; MPP7 (BioGRID) [PMID 33961781]; MSTO1 (BioGRID) [PMID 33961781]; MTMR1 (BioGRID) [PMID 33961781]; MYC (IntAct/BioGRID) [PMID 21988832]; NCAPG (BioGRID) [PMID 33961781]; NCAPH2 (BioGRID) [PMID 33961781]; NCK2 (BioGRID/HPRD) [PMID 11557983]; NF1 (BioGRID) [PMID 33961781]; NMNAT1 (BioGRID) [PMID 33961781]; NOP9 (BioGRID) [PMID 33961781]; NRAS (IntAct/BioGRID) [PMID 30194290]; NRSN1 (BioGRID) [PMID 33961781]; NUP85 (BioGRID) [PMID 33961781]; OCLN (BioGRID) [PMID 34079125]; PANX1 (BioGRID) [PMID 34079125]; PCDH12 (IntAct/BioGRID) [PMID 28514442, 33961781]; PDGFRA (BioGRID) [PMID 33961781]; PDXDC1 (BioGRID) [PMID 33961781]; PHLPP1 (BioGRID) [PMID 33961781]; PI4K2B (BioGRID) [PMID 33961781]; PICK1 (IntAct/BioGRID/HPRD) [PMID 9883737, 26186194, 28514442, 33961781]; PIK3R2 (BioGRID) [PMID 33961781]; PKN3 (BioGRID) [PMID 33961781].
EFNB1 interacts with PLAC9 (BioGRID) [PMID 33961781]; PLCD3 (BioGRID) [PMID 33961781]; PLEKHG4 (BioGRID) [PMID 33961781]; PLEKHH3 (BioGRID) [PMID 33961781]; PPP4R3B (BioGRID) [PMID 33961781]; PRORP (BioGRID) [PMID 33961781]; PTPN13 (BioGRID/HPRD) [PMID 9920925]; PTPRF (BioGRID) [PMID 33961781]; PVR (IntAct/BioGRID) [PMID 28514442, 33961781]; RAB11A (BioGRID) [PMID 34079125, 37232246]; RAB2A (BioGRID) [PMID 34079125]; RAB35 (BioGRID) [PMID 34079125]; RAB4A (BioGRID) [PMID 34079125]; RAB5A (BioGRID) [PMID 34079125]; RAB5C (BioGRID) [PMID 34079125]; RAB7A (BioGRID) [PMID 34432599]; RAB9A (BioGRID) [PMID 34079125]; RAC1 (BioGRID) [PMID 31871319]; RAC2 (BioGRID) [PMID 31871319]; RAC3 (BioGRID) [PMID 31871319]; RADIL (BioGRID) [PMID 33961781]; RANBP6 (BioGRID) [PMID 33961781]; RECQL4 (BioGRID) [PMID 33961781]; RGS3 (IntAct/BioGRID/HPRD) [PMID 11301003, 28514442, 33961781]; RHBDF2 (BioGRID) [PMID 31177093].
EFNB1 interacts with RHOA (BioGRID) [PMID 31871319]; RHOB (BioGRID) [PMID 31871319, 34079125]; RHOC (BioGRID) [PMID 31871319]; RHOD (BioGRID) [PMID 31871319]; RHOF (BioGRID) [PMID 31871319]; RHOG (BioGRID) [PMID 31871319]; RHOH (BioGRID) [PMID 31871319]; RHOJ (BioGRID) [PMID 31871319]; RHOQ (BioGRID) [PMID 31871319]; RHOU (BioGRID) [PMID 31871319]; RND1 (BioGRID) [PMID 31871319]; RND2 (BioGRID) [PMID 31871319]; RND3 (BioGRID) [PMID 31871319]; RNF213 (BioGRID) [PMID 33961781]; RNF4 (BioGRID) [PMID 29180619]; RRP1 (BioGRID) [PMID 33961781]; RYK (BioGRID) [PMID 33961781]; SAAL1 (BioGRID) [PMID 33961781]; SACS (BioGRID) [PMID 33961781]; SBF1 (BioGRID) [PMID 33961781]; SDCBP (BioGRID/HPRD) [PMID 9920925]; SETX (BioGRID) [PMID 33961781]; SH3BP4 (BioGRID) [PMID 33961781]; SHMT1 (BioGRID) [PMID 33961781]; SLC12A2 (BioGRID) [PMID 33961781].
EFNB1 interacts with SLC39A4 (IntAct/BioGRID) [PMID 26186194, 28514442, 33961781]; SLC39A5 (IntAct/BioGRID) [PMID 28514442, 33961781]; SMIM5 (BioGRID) [PMID 33961781]; SMURF1 (BioGRID) [PMID 23475958]; SMURF2 (BioGRID) [PMID 23475958]; SNX18 (BioGRID) [PMID 33961781]; SORBS1 (BioGRID/HPRD) [PMID 11557983]; SRC (BioGRID/HPRD) [PMID 8878483]; STAG2 (BioGRID) [PMID 33961781]; STX4 (BioGRID) [PMID 34079125]; STX7 (BioGRID) [PMID 34079125]; TBC1D9 (BioGRID) [PMID 33961781]; TBC1D9B (BioGRID) [PMID 33961781]; TFAP4 (BioGRID) [PMID 33961781]; TFIP11 (BioGRID) [PMID 33961781]; TGOLN2 (IntAct/BioGRID) [PMID 29568061]; THADA (BioGRID) [PMID 33961781]; TIAM1 (HPRD) [PMID 14988728]; TIGD5 (BioGRID) [PMID 33961781]; TIMELESS (BioGRID) [PMID 33961781]; TMEM169 (BioGRID) [PMID 33961781]; TMEM17 (IntAct/BioGRID) [PMID 26638075]; TMEM213 (IntAct/BioGRID) [PMID 28514442, 33961781]; TMEM216 (IntAct/BioGRID) [PMID 26638075]; TMEM59 (BioGRID) [PMID 33961781].
EFNB1 interacts with TMPRSS11B (BioGRID) [PMID 34709727]; TNFSF8 (IntAct/BioGRID) [PMID 28514442, 33961781]; TNPO1 (BioGRID) [PMID 33961781]; TNPO2 (BioGRID) [PMID 33961781]; TNPO3 (BioGRID) [PMID 33961781]; TRDN (BioGRID) [PMID 33961781]; TRIM67 (BioGRID) [PMID 36215168]; TSC2 (BioGRID) [PMID 33961781]; TSPAN15 (BioGRID) [PMID 33961781]; TSPAN5 (IntAct/BioGRID) [PMID 26186194, 28514442, 33961781]; TTC12 (BioGRID) [PMID 33961781]; TTI1 (BioGRID) [PMID 33961781]; TTYH1 (BioGRID) [PMID 33961781]; TUBGCP2 (BioGRID) [PMID 33961781]; TUBGCP3 (BioGRID) [PMID 33961781]; UBE4A (BioGRID) [PMID 33961781]; USO1 (BioGRID) [PMID 33961781]; USP32 (BioGRID) [PMID 33961781]; VCAM1 (BioGRID) [PMID 33961781]; VPS8 (BioGRID) [PMID 33961781]; WDFY2 (IntAct/BioGRID) [PMID 26186194, 28514442, 33961781]; XPO1 (BioGRID) [PMID 33961781]; XPO4 (BioGRID) [PMID 33961781]; XPO6 (BioGRID) [PMID 33961781]; YWHAQ (IntAct/BioGRID) [PMID 21988832].
EFNB1 interacts with ZDHHC11 (IntAct/BioGRID) [PMID 28514442, 33961781]; ZFPL1 (BioGRID) [PMID 34079125]; ZIC2 (BioGRID) [PMID 33961781].
EFNB1 is in a complex with EPHA2 (CORUM) [PMID 14988728]; TIAM1 (CORUM) [PMID 14988728].